retinitis pigmentosa
Homo sapiens, Rat Genome Database disease ontology annotations

A retinal degeneration characterized by the gradual deterioration of the photoreceptors or the retinal pigment epithelium of the retina leading to progressive sight loss.

Identifier: DOID:10584
Synonyms: pericentral pigmentary retinopathy; pigmentary retinopathies; pigmentary retinopathy; RP; tapetoretinal degeneration; tapetoretinal degenerations
Parent terms: is a retinal degeneration; is a fundus dystrophy; is a Hereditary Eye Diseases
Child terms with annotated genes: Usher syndrome (41); Alstrom syndrome (3); retinitis pigmentosa 102 (1); retinitis pigmentosa 103 (1); retinitis pigmentosa 104 (1); retinitis pigmentosa 105 (1); retinitis pigmentosa 106 (1); retinitis pigmentosa 107 (1); retinitis pigmentosa 108 (1); isolated microphthalmia 5 (2); retinitis pigmentosa 76 (1); retinitis pigmentosa 96 (1); retinitis pigmentosa 93 (1); retinitis pigmentosa 91 (3); retinitis pigmentosa 92 (1); retinitis pigmentosa 79 (1); retinitis pigmentosa 98 (1); retinitis pigmentosa 97 (1); retinitis pigmentosa 80 (1); retinitis pigmentosa 95 (1); retinitis pigmentosa 78 (1); retinitis pigmentosa 99 (1); retinopathy-sensory neuropathy syndrome (2); Senior-Loken syndrome 4 (1); retinitis pigmentosa 100 (1); retinitis pigmentosa 101 (1); early-childhood-onset neurodegeneration with retinitis pigmentosa, sensorineural hearing loss, and demyelinating peripheral neuropathy (1); multiple congenital anomalies-hypotonia-seizures syndrome 3 (1); PHARC syndrome (1); retinitis pigmentosa 81 (1); cone-rod dystrophy 14 (2); retinitis pigmentosa 77 (1); retinal cone dystrophy 4 (1); short stature, hearing loss, retinitis pigmentosa, and distinctive facies (1); short-rib thoracic dysplasia 9 with or without polydactyly (2); Leber congenital amaurosis 14 (2); Leber congenital amaurosis 3 (1); retinitis pigmentosa 59 (2); retinitis pigmentosa 20 (1); retinitis pigmentosa 19 (1); retinitis pigmentosa 32 (1); retinitis pigmentosa 18 (1); retinitis pigmentosa 35 (1); retinitis pigmentosa 12 (1); retinitis pigmentosa 67 (1); retinitis pigmentosa 39 (1); retinitis pigmentosa 75 (1); retinitis pigmentosa 58 (1); retinitis pigmentosa 71 (1); retinitis pigmentosa 54 (1); retinitis pigmentosa 28 (1); retinitis pigmentosa 33 (1); retinitis pigmentosa 38 (1); retinitis pigmentosa 26 (1); retinitis pigmentosa 47 (1); retinitis pigmentosa 55 (1); retinitis pigmentosa 56 (1); retinitis pigmentosa 4 (1); retinitis pigmentosa 61 (1); retinitis pigmentosa 68 (1)
Evidence codes: EXP inferred from experiment; IAGP association of genotype and phenotype; IDA direct assay; IEP expression pattern; IMP mutant phenotype; ISO sequence orthology; ISS sequence or structural similarity; TAS traceable author statement

Genes annotated directly (182):
- RP9: IAGP from ClinVar; IAGP from ClinVar PMID:12032732; IAGP from ClinVar PMID:25741868; 1 more
- HK1: IAGP PMID:25190649
- ARL3: IAGP from ClinVar PMID:25741868
- NR2E3: IAGP from ClinVar; IAGP from ClinVar PMID:10655056; IAGP from ClinVar PMID:15459973; 5 more
- CA4 (carbonic anhydrase 4): IAGP from ClinVar; IAGP from ClinVar PMID:28492532 | susceptibility, IAGP PMID:15090652
- EDN1: IEP PMID:20005906
- FSCN2 (fascin actin-bundling protein 2, retinal): IAGP PMID:11527955
- MSTO1: IAGP from ClinVar; IAGP from ClinVar PMID:25741868
- PCDH15 (protocadherin related 15): TAS PMID:20212494
- LRAT: EXP from CTD; IAGP from ClinVar; IAGP PMID:11381255; 7 more
- CNGB3: IAGP from ClinVar PMID:15161866; IAGP from ClinVar PMID:15657609
- ADIPOR1 (adiponectin receptor 1): IAGP from ClinVar PMID:25741868
- LCA5: IAGP from ClinVar PMID:25741868
- BBS4: IAGP from ClinVar PMID:25741868
- RPGRIP1: EXP from CTD PMID:16272259; IAGP from ClinVar; IAGP from ClinVar PMID:11528500; 3 more
- TTLL5: IAGP from ClinVar; IAGP from ClinVar PMID:24791901
- SLC24A1: IAGP from ClinVar PMID:12037007; IAGP from ClinVar PMID:25741868
- RP1L1: IAGP from ClinVar PMID:25324289; IAGP from ClinVar PMID:25741868
- SAMD11: IAGP from ClinVar PMID:25741868
- RBP3: EXP from CTD PMID:23486466; IAGP from ClinVar; IAGP from ClinVar PMID:23105016; 3 more
- NYX: IAGP from ClinVar PMID:25741868
- RP2: IAGP from ClinVar; IAGP from ClinVar PMID:10053026; IAGP PMID:10937588; 5 more
- BBS1: IAGP from ClinVar PMID:15770229; IAGP from ClinVar PMID:25741868
- PDE6A: EXP from CTD PMID:21039428; IAGP from ClinVar; IAGP from ClinVar PMID:22128245; 7 more
- PRPF31: IAGP from ClinVar; IAGP from ClinVar PMID:16199547; IAGP from ClinVar PMID:18317597; 4 more
- SCAPER: IAGP from ClinVar PMID:25741868; IAGP from ClinVar PMID:28794130
- PDE6G: EXP from CTD; IAGP from ClinVar; IAGP from ClinVar PMID:28492532; 2 more
- PEX1: IAGP from ClinVar PMID:10384394
- RHO (rhodopsin): EXP from CTD PMID:16737970; IAGP from ClinVar; IAGP from ClinVar PMID:10521250; 29 more | treatment, IMP PMID:21268285; ISO PMID:17083931; ISO PMID:21126223
- FAM161A: IAGP from ClinVar; IAGP from ClinVar PMID:20705278; IAGP from ClinVar PMID:25741868; 1 more
- FTH1: IAGP from ClinVar PMID:14615048; IAGP from ClinVar PMID:25741868
- COL2A1: IAGP from ClinVar PMID:25741868
- RPE65: EXP from CTD PMID:16272259; IAGP from ClinVar; IAGP from ClinVar PMID:10766140; 14 more | treatment, ISO PMID:20164818
- CACNA1F: IAGP from ClinVar; IAGP from ClinVar PMID:25741868; IAGP from ClinVar PMID:28492532; 1 more
- USH2A: EXP from CTD PMID:10775529; IAGP from ClinVar; IAGP from ClinVar PMID:10729113; 25 more | susceptibility, IAGP PMID:10775529; IAGP PMID:20309401; IAGP PMID:20507924
- REEP6: IAGP from ClinVar PMID:25741868
- SERPINF1: treatment, IMP PMID:18837062
- EMC1: IAGP from ClinVar PMID:23105016
- ZNF513: IAGP from ClinVar; IAGP from ClinVar PMID:27884168; IAGP from ClinVar PMID:28492532
- HGF: IEP PMID:20053975
- PRPS1: IAGP PMID:25491489
- IFT88: IAGP from ClinVar PMID:25741868
- RNU6-9: IAGP from ClinVar PMID:25741868
- KLHL7: IAGP from ClinVar; IAGP from ClinVar PMID:19520207; IAGP from ClinVar PMID:25741868; 1 more
- OPA1: IAGP from ClinVar PMID:25741868
- GUCY2D: EXP from CTD PMID:16272259; IAGP from ClinVar PMID:10951519 | susceptibility, IAGP PMID:11565546
- CEP290: IAGP from ClinVar PMID:16199547; IAGP from ClinVar PMID:16682970; IAGP from ClinVar PMID:16682973; 3 more
- DYNC2H1: IAGP from ClinVar PMID:23456818; IAGP from ClinVar PMID:32753734
- ALMS1: IAGP from ClinVar PMID:17594715; IAGP from ClinVar PMID:25741868; IAGP from ClinVar PMID:30718709
- RNU6-1: IAGP from ClinVar PMID:25741868
- PCARE: IAGP from ClinVar; IAGP from ClinVar PMID:20398886; IAGP from ClinVar PMID:21412943; 5 more
- CLN3: IAGP from ClinVar; IAGP from ClinVar PMID:17576681; IAGP from ClinVar PMID:25741868
- PHYH: IAGP from ClinVar PMID:14974078
- FGFR2: treatment, ISO PMID:11319911
- SAG: EXP from CTD PMID:9565049; IAGP from ClinVar; IAGP from ClinVar PMID:15234147; 3 more
- CFAP410 (cilia and flagella associated protein 410): IAGP from ClinVar PMID:23105016; IAGP from ClinVar PMID:25741868
- CFAP418: EXP from CTD; IAGP from ClinVar; IAGP from ClinVar PMID:22177090; 3 more
- KL: ISO PMID:23796581
- KIF11: IAGP from ClinVar PMID:25741868; IAGP from ClinVar PMID:32214227
- ABCD4: IAGP from ClinVar PMID:25741868
- SOD2: ISO PMID:19293779
- USH1C: IAGP from ClinVar PMID:10973247; TAS PMID:20212494
- CNTF: disease progression, ISO PMID:24558606
- GUCA1B: EXP from CTD PMID:15452722; IAGP from ClinVar; IAGP from ClinVar PMID:15505030; 2 more
- ADGRA3: IAGP from ClinVar PMID:23105016
- USH1G: TAS PMID:20212494
- MT2A: ISO PMID:20357188
- ABCA4: EXP from CTD PMID:16968212; IAGP from ClinVar; IAGP from ClinVar PMID:10090887; 36 more | susceptibility, IAGP PMID:9466990
- ROM1: EXP from CTD; IAGP from ClinVar; IAGP from ClinVar PMID:24938718; 2 more
- DHDDS: IAGP from ClinVar; IAGP from ClinVar PMID:21295282; IAGP from ClinVar PMID:25741868; 1 more
- CFAP20: IAGP from ClinVar PMID:25741868
- IDH3B: EXP from CTD PMID:18806796; IAGP from ClinVar; IAGP from ClinVar PMID:16199547; 1 more
- CDH3: IAGP from ClinVar PMID:26306921
- CERKL: IAGP from ClinVar; IAGP from ClinVar PMID:14681825; IAGP from ClinVar PMID:17576681; 4 more | susceptibility, IAGP PMID:14681825
- FLVCR1: IAGP from ClinVar PMID:17576681; IAGP from ClinVar PMID:23591405; IAGP from ClinVar PMID:25741868
- ARL2BP: IAGP from ClinVar; IAGP from ClinVar PMID:23849777; IAGP from ClinVar PMID:25741868
- RP1: IAGP from ClinVar; IAGP from ClinVar PMID:10484783; IAGP from ClinVar PMID:11139241; 12 more
- CWC27: IAGP from ClinVar; IAGP from ClinVar PMID:17576681; ISS from MouseDO
- KLB: ISO PMID:23796581
- RIPK3: ISO PMID:22908283
- LOC126805793: IAGP from ClinVar; IAGP from ClinVar PMID:10958761; IAGP from ClinVar PMID:10958763; 1 more
- AIFM1: treatment, ISO PMID:23951212
- LOC126860392: IAGP from ClinVar PMID:28492532
- PITPNM3: IAGP from ClinVar PMID:28492532
- PRPF6: IAGP from ClinVar; IAGP from ClinVar PMID:28492532
- ZNF408: IAGP from ClinVar PMID:28095122
- CRB1: EXP from CTD PMID:10508521; IAGP from ClinVar; IAGP from ClinVar PMID:10508521; 12 more | susceptibility, IAGP PMID:10508521
- RIMS1: IAGP from ClinVar PMID:25741868
- BEST1: IAGP from ClinVar; IAGP from ClinVar PMID:10798642; IAGP from ClinVar PMID:14615048; 3 more
- CEP78: IAGP from ClinVar PMID:25741868
- ACAN: treatment, ISO PMID:25646031
- AHI1: IAGP from ClinVar; IAGP from ClinVar PMID:15322546
- ADAM9: IAGP from ClinVar PMID:26261414
- AGBL5: IAGP from ClinVar; IAGP from ClinVar PMID:25741868
- SNRNP200: IAGP from ClinVar; IAGP from ClinVar PMID:17576681; IAGP PMID:19710410; 5 more
- PTEN (phosphatase and tensin homolog): onset, ISO PMID:22432009
- PPT1: IAGP from ClinVar PMID:11520175
- PANK2: IAGP from ClinVar PMID:25741868; IAGP from ClinVar PMID:26497376
- CRX: EXP from CTD; IAGP from ClinVar; IAGP from ClinVar PMID:16123401; 6 more
- RPGR: EXP from CTD PMID:10094550; IAGP from ClinVar; IAGP from ClinVar PMID:10482958; 18 more
- EPG5: IAGP from ClinVar; ISS from MouseDO
- IMPDH1: EXP from CTD PMID:11875050; IAGP from ClinVar; IAGP PMID:11875049; 6 more
- P3H2: IAGP from ClinVar PMID:24172257
- BBS5: IAGP from ClinVar PMID:15137946
- LOC101927157: IAGP from ClinVar PMID:12362048; IAGP from ClinVar PMID:18310263
- WDR19: IAGP PMID:23683095; IAGP from ClinVar PMID:25741868
- ANKRD11: IAGP from ClinVar PMID:25741868
- ARL6: EXP from CTD; IAGP from ClinVar; IAGP from ClinVar PMID:17160889; 3 more
- BBS10: IAGP from ClinVar PMID:16582908
- CRB2: ISO PMID:24493795; ISS from MouseDO
- TULP1: IAGP from ClinVar; IAGP from ClinVar PMID:10549638; IAGP from ClinVar PMID:15557452; 6 more
- RDH12: EXP from CTD PMID:16968212; IAGP from ClinVar; IAGP from ClinVar PMID:15322982; 5 more
- EYS: EXP from CTD PMID:18836446; IAGP from ClinVar; IAGP from ClinVar PMID:16199547; 23 more
- CHM: IAGP from ClinVar PMID:25741868; IAGP from ClinVar PMID:30718709
- COQ8B: IAGP from ClinVar PMID:25741868
- TTPA: EXP from CTD PMID:10896705
- MT-TS2: IAGP from ClinVar PMID:25741868
- IDH3A: IAGP from ClinVar PMID:25741868
- MFRP: IAGP PMID:22605927
- RGS9: IAGP from ClinVar PMID:25741868
- RLBP1: IAGP from ClinVar; IAGP from ClinVar PMID:10102298; IAGP from ClinVar PMID:10102299; 9 more
- SEMA4A: IAGP from ClinVar; IAGP from ClinVar PMID:25741868; IAGP from ClinVar PMID:28492532
- TRPM1: IAGP from ClinVar PMID:28492532
- UNC119 (unc-119 lipid binding chaperone): EXP from CTD PMID:11006213
- PDE6B: EXP from CTD PMID:8394174; IAGP from ClinVar; IAGP from ClinVar PMID:16199547; 15 more
- SOD1: severity, IMP PMID:19293779; ISO PMID:21736939
- IFT172 (intraflagellar transport 172): IAGP from ClinVar PMID:25741868
- IMPG1: IAGP from ClinVar PMID:16199547; IAGP from ClinVar PMID:25741868
- PRPF3: IAGP from ClinVar; IAGP from ClinVar PMID:11773002; IAGP PMID:11773002; 2 more
- CLRN1: EXP from CTD; IAGP from ClinVar PMID:11524702; IAGP from ClinVar PMID:17893653; 4 more
- LOC122152296: IAGP from ClinVar PMID:21686329
- CDH23: IAGP from ClinVar PMID:25741868; IAGP from ClinVar PMID:28492532; IAGP from ClinVar PMID:30718709; 1 more
- CNGA1: EXP from CTD PMID:7479749; IAGP from ClinVar; IAGP from ClinVar PMID:28492532; 2 more
- AIPL1: EXP from CTD PMID:16272259; IAGP from ClinVar; IAGP from ClinVar PMID:10615133; 4 more | treatment, IMP PMID:19710705
- VEGFA: IEP PMID:18326689
- RCBTB1: IAGP from ClinVar PMID:27486781
- MYO7A: IAGP from ClinVar; IAGP from ClinVar PMID:10094549; IAGP from ClinVar PMID:22135276; 4 more
- CAT: IDA PMID:19293779
- PRKCG: ISO PMID:9545390
- NRL: EXP from CTD PMID:10192380; IAGP from ClinVar; IAGP PMID:11879142; 3 more
- MERTK: EXP from CTD PMID:11062461; IAGP from ClinVar; IAGP from ClinVar PMID:11062461; 10 more
- MAK: IAGP from ClinVar; IAGP from ClinVar PMID:21148103; IAGP from ClinVar PMID:21835304; 5 more
- RGR: EXP from CTD PMID:10581022; IAGP from ClinVar; IAGP from ClinVar PMID:10581022; 2 more
- BBS7: IAGP from ClinVar PMID:25741868
- VPS13B: IAGP from ClinVar PMID:15141358; IAGP from ClinVar PMID:25741868
- PROM1 (prominin 1): IAGP from ClinVar; IAGP from ClinVar PMID:16199547; IAGP from ClinVar PMID:17605048; 4 more
- BBS2: IAGP from ClinVar PMID:11285252; IAGP from ClinVar PMID:11567139; IAGP from ClinVar PMID:17576681; 1 more
- BBS12 (Bardet-Biedl syndrome 12): IAGP from ClinVar PMID:30718709
- CYP4V2: IAGP from ClinVar PMID:24480711
- IFT140: IAGP from ClinVar PMID:22503633; IAGP from ClinVar PMID:25741868
- OFD1: IAGP PMID:22619378
- ADGRV1: IAGP from ClinVar PMID:16199547; IAGP from ClinVar PMID:25741868; IAGP from ClinVar PMID:30718709
- PRPF31-AS1: IAGP from ClinVar PMID:28492532
- GRIN2B: ISO PMID:11925013
- HGSNAT: IAGP from ClinVar PMID:25741868
- CNGB1: EXP from CTD PMID:11379879; IAGP from ClinVar; IAGP PMID:11379879; 12 more
- ITPRID2: IAGP from ClinVar PMID:28041643
- RNU6-2: IAGP from ClinVar PMID:25741868
- CASP7: ISO PMID:23470535
- CACNA2D4: IAGP from ClinVar PMID:25741868
- NGF: ISO PMID:20595895
- NPHP4: IAGP from ClinVar PMID:25741868
- PRPH2: IAGP from ClinVar; IAGP from ClinVar PMID:11139241; IAGP from ClinVar PMID:11139263; 14 more
- RNU6-8 (RNA, U6 small nuclear 8): IAGP from ClinVar PMID:25741868
- CDHR1: IAGP from ClinVar; IAGP from ClinVar PMID:23044944; IAGP from ClinVar PMID:25741868
- TOPORS: IAGP from ClinVar; IAGP from ClinVar PMID:18509552; IAGP from ClinVar PMID:25741868; 1 more
- RIPK1: ISO PMID:22908283
- ITGA4: IAGP from ClinVar; IAGP from ClinVar PMID:28041643
- CNNM4: IAGP from ClinVar PMID:25741868
- GPHN: IAGP from ClinVar PMID:15322982; IAGP from ClinVar PMID:17512964; IAGP from ClinVar PMID:25741868
- RAB28: IAGP from ClinVar PMID:30718709
- CAPN5: IAGP from ClinVar PMID:28492532
- GNAT1: IAGP from ClinVar; IAGP from ClinVar PMID:25741868; IAGP from ClinVar PMID:28492532
- DHX38: EXP from CTD PMID:30208423; IAGP from ClinVar
- IMPG2: IAGP from ClinVar; IAGP from ClinVar PMID:20673862; IAGP from ClinVar PMID:22277662; 4 more
- BBS9: IAGP from ClinVar PMID:30718709
- PRPF8: IAGP from ClinVar; IAGP from ClinVar PMID:11468273; IAGP PMID:11468273; 5 more
- TTC8: IAGP from ClinVar; IAGP from ClinVar PMID:14520415; IAGP from ClinVar PMID:25741868; 1 more
- OR4F5: IAGP from ClinVar PMID:25741868
- BCAN: severity, IEP PMID:29150673
- SPATA7: EXP from CTD PMID:19268277; IAGP from ClinVar; IAGP from ClinVar PMID:19268277; 2 more
- ATF6: EXP from CTD PMID:26029869

Genes annotated directly: IAGP from ClinVar (11):
- KIAA1549 (KIAA1549)
- COL18A1 (collagen type XVIII alpha 1 chain)
- LARGE1 (LARGE xylosyl- and glucuronyltransferase 1)
- VSX2 (visual system homeobox 2)
- POC5 (POC5 centriolar protein)
- HIVEP2 (HIVEP zinc finger 2)
- MYO6 (myosin VI)
- GUCA1A (guanylate cyclase activator 1A)
- LOC129999258
- POLR3B (RNA polymerase III subunit B)
- CFAP418-AS1 (CFAP418 antisense RNA 1)

Genes annotated directly: ISS from MouseDO (4):
- AGTPBP1 (ATP/GTP binding carboxypeptidase 1)
- CCDC66 (coiled-coil domain containing 66)
- CEP250 (centrosomal protein 250)
- SLC6A6 (solute carrier family 6 member 6)

Further genes annotated to more specific terms (78):
ABHD12, AHR, AMH, ARHGEF18, ARSG, ATP6V1B1, C10orf105, C1QTNF5, CC2D2A, CIB2, CLCC1, CLCN3, CNKSR1, COL4A4, DGKQ, DRAM2, ESPN, EXOSC2, FLVCR2, HARS1, HDAC6, HKDC1, IDH3G, IFT43, IL1A,
IL1B, IQCB1, KCNH2, KCNV2, KIF3B, KIZ, KLC4, LMAN1, LOC126806252, LOC126806529, LOC129932519, LOC129932532, LOC129932535, LOC129932544, LOC132088648, LOC132088651, LOC132088654, LOC132088660, MED12, MFSD8, MT-ATP6, MT-TH, NEK2, OTOA, PBX3,
PCYT1A, PDE6C, PDZD7, PIGT, PNPLA6, POC1B, POMGNT1, PPARGC1A, PRCD, PRPF4, PSAP, RAX2, RNU4-2, RPGRIP1L, RYR1, SAXO6, SLC34A3, SLC4A7, SLC7A14, TBC1D32, TFAM, TMEM216, TMEM67, TRNT1, USH2A-AS1,
VWA8, WHRN, ZFHX4
